FUS (Homo sapiens): relations recorded in curated interaction databases (part 1 of 2)

FUS interacts with AAR2 (BioGRID) [PMID 28515276]; ABCA1 (BioGRID) [PMID 25192599]; ABCF2 (BioGRID) [PMID 25192599]; ABL1 (IntAct/BioGRID) [PMID 25852190]; ACACA (BioGRID) [PMID 25192599]; ACAT1 (BioGRID) [PMID 26344197]; ACIN1 (BioGRID) [PMID 29884807, 35271311]; ACTB (BioGRID) [PMID 25192599]; ACTC1 (BioGRID) [PMID 30890647]; ACTR1B (BioGRID) [PMID 29884807]; ADAMTS9-AS2 (BioGRID) [PMID 31632968]; ADAR (BioGRID) [PMID 29884807, 35271311]; ADCK5 (BioGRID) [PMID 25192599]; AGR2 (BioGRID) [PMID 30575818]; AHCY (IntAct/BioGRID) [PMID 25192599, 28877994]; AKAP8 (BioGRID) [PMID 29884807, 35271311]; AKT1 (BioGRID) [PMID 29866190]; ALB (BioGRID) [PMID 25192599]; ALDOA (BioGRID) [PMID 25192599]; ALYREF (BioGRID) [PMID 35271311]; AMOT (BioGRID) [PMID 25192599]; ANXA5 (BioGRID) [PMID 25192599]; AQR (BioGRID) [PMID 29884807]; AR (IntAct) [PMID 27731383]; ARAF (BioGRID) [PMID 29777862].
FUS interacts with ARGLU1 (IntAct) [PMID 30698747]; ARHGDIA (IntAct) [PMID 17353931]; ARHGEF28 (BioGRID) [PMID 22941224]; ARID1A (BioGRID) [PMID 30962207]; ARID2 (BioGRID) [PMID 29884807]; ARIH2 (BioGRID) [PMID 31253590]; ARMC1 (BioGRID) [PMID 26344197]; ARMC5 (BioGRID) [PMID 35687106]; ARMC6 (BioGRID) [PMID 25192599]; ATG16L1 (BioGRID) [PMID 30196744]; ATP5F1A (BioGRID) [PMID 25192599]; ATP5F1B (BioGRID) [PMID 25192599]; ATP5PO (BioGRID) [PMID 25192599]; ATXN1L (BioGRID) [PMID 16713569]; ATXN2L (IntAct/BioGRID) [PMID 25192599, 27460707]; AURKA (BioGRID) [PMID 26344197]; BACH2 (BioGRID) [PMID 32892482]; BAG6 (IntAct) [PMID 32814053]; BAP1 (BioGRID) [PMID 35446349]; BCAR3 (IntAct) [PMID 17353931, 32814053]; BCLAF1 (BioGRID) [PMID 29884807, 35271311]; BCS1L (BioGRID) [PMID 25192599]; BHLHE40 (BioGRID) [PMID 35659652]; BIRC3 (BioGRID) [PMID 30948266]; BMI1 (IntAct/BioGRID) [PMID 24457600, 34316702].
FUS interacts with BRCA1 (IntAct/BioGRID) [PMID 26831064, 29656893]; BRD4 (BioGRID) [PMID 31239290, 35987950]; BSG (BioGRID) [PMID 34709727]; BTF3 (BioGRID) [PMID 33644029]; BTRC (BioGRID) [PMID 36199071]; C14orf119 (BioGRID) [PMID 35271311]; C2orf49 (BioGRID) [PMID 26344197]; C5orf24 (BioGRID) [PMID 25192599]; C6 (BioGRID) [PMID 25192599]; C9orf72 (IntAct) [PMID 29950492]; CA2 (BioGRID) [PMID 25192599]; CAND1 (IntAct/BioGRID) [PMID 21145461]; CAPRIN1 (IntAct/BioGRID) [PMID 27460707, 29884807]; CASP3 (BIND) [PMID 16179924]; CASP7 (BIND) [PMID 16179924]; CBLB (IntAct) [PMID 32814053]; CCAR1 (BioGRID) [PMID 29884807, 35271311]; CCAR2 (BioGRID) [PMID 29884807]; CCDC88A (BioGRID) [PMID 25192599]; CCNF (BioGRID) [PMID 36114006]; CCNQ (BioGRID) [PMID 26186194]; CCNT1 (BioGRID) [PMID 29884807]; CCP110 (IntAct) [PMID 35709258]; CCT2 (BioGRID) [PMID 25192599]; CCT3 (BioGRID) [PMID 25192599].
FUS interacts with CCT4 (BioGRID) [PMID 25192599]; CCT5 (BioGRID) [PMID 25192599]; CCT6A (BioGRID) [PMID 25192599]; CCT7 (BioGRID) [PMID 25192599]; CCT8 (BioGRID) [PMID 25192599]; CD274 (BioGRID) [PMID 32941674]; CDC5L (IntAct/BioGRID) [PMID 20467437, 25192599, 29884807, 35271311]; CDC73 (BioGRID) [PMID 29884807]; CDH4 (BioGRID) [PMID 25192599]; CDK2 (BioGRID) [PMID 21319273]; CDK9 (BioGRID) [PMID 26209609, 29884807]; CELF1 (BioGRID) [PMID 29395067]; CEP112 (BioGRID) [PMID 25192599]; CEP78 (BioGRID) [PMID 25192599]; CFAP300 (BioGRID) [PMID 25192599]; CFL1 (BioGRID) [PMID 25192599]; CFTR (IntAct) [PMID 36012204]; CHD3 (BioGRID) [PMID 28977666]; CHD4 (BioGRID) [PMID 28977666]; CHEK1 (IntAct/BioGRID) [PMID 25852190]; CHERP (BioGRID) [PMID 29884807]; CHMP4B (BioGRID) [PMID 31586073]; CIT (BioGRID) [PMID 31586073]; CKAP4 (BioGRID) [PMID 25192599]; CKB (BioGRID) [PMID 25192599].
FUS interacts with CMTR1 (BioGRID) [PMID 30320910]; COL18A1 (BioGRID) [PMID 25192599]; COPS5 (IntAct/BioGRID) [PMID 21145461]; COPS6 (IntAct/BioGRID) [PMID 21145461]; COQ6 (IntAct) [PMID 27460707]; CPSF1 (BioGRID) [PMID 33469008, 35271311]; CPSF2 (BioGRID) [PMID 35271311]; CPSF6 (BioGRID) [PMID 25192599]; CRBN (BioGRID) [PMID 26990986]; CREBBP (BioGRID) [PMID 32238831]; CSAG2 (IntAct) [PMID 32761762]; CSAG3 (IntAct) [PMID 32761762]; CSE1L (IntAct/BioGRID) [PMID 25192599, 27460707]; CSNK1D (IntAct) [PMID 32814053]; CSNK2A1 (IntAct) [PMID 27460707]; CSTF1 (BioGRID) [PMID 35271311]; CSTF2 (BioGRID) [PMID 35271311]; CTDSPL2 (BioGRID) [PMID 26674342]; CTNNB1 (BioGRID) [PMID 16230076]; CTR9 (IntAct/BioGRID) [PMID 27460707, 29884807, 35271311]; CTSB (BIND) [PMID 16179924]; CTTN (IntAct) [PMID 28877994]; CUL1 (IntAct/BioGRID) [PMID 21145461]; CUL2 (IntAct/BioGRID) [PMID 21145461]; CUL3 (IntAct/BioGRID) [PMID 21145461, 35563538].
FUS interacts with CUL4A (IntAct/BioGRID) [PMID 21145461]; CUL4B (IntAct/BioGRID) [PMID 21145461]; CUL5 (IntAct/BioGRID) [PMID 21145461]; CUL7 (BioGRID) [PMID 24711643]; CYLD (BioGRID) [PMID 27591049]; DAP3 (IntAct) [PMID 27460707]; DBF4B (BioGRID) [PMID 25192599]; DCUN1D1 (IntAct/BioGRID) [PMID 21145461]; DDIT3 (BioGRID) [PMID 30962207]; DDRGK1 (BioGRID) [PMID 32807901]; DDX1 (IntAct/BioGRID) [PMID 25192599, 27460707, 35831314]; DDX17 (IntAct/BioGRID) [PMID 26344197, 27460707, 29884807, 35271311, 35831314]; DDX20 (BioGRID) [PMID 29884807, 35271311]; DDX21 (BioGRID) [PMID 29884807]; DDX23 (BioGRID) [PMID 29884807]; DDX39B (BioGRID) [PMID 32989256, 35271311, 35973989]; DDX3X (IntAct/BioGRID) [PMID 27460707, 29884807, 35831314]; DDX41 (IntAct) [PMID 25920683]; DDX42 (BioGRID) [PMID 25192599, 29884807, 35271311]; DDX5 (IntAct/BioGRID) [PMID 25192599, 27460707, 29884807, 35271311, 35831314]; DDX6 (IntAct) [PMID 27460707]; DGCR8 (BioGRID) [PMID 17765891]; DGKA (BioGRID) [PMID 25192599]; DHX15 (BioGRID) [PMID 25192599, 29884807, 35271311, 35831314]; DHX30 (IntAct/BioGRID) [PMID 27460707, 35271311].
FUS interacts with DHX36 (IntAct) [PMID 27460707]; DHX40 (BioGRID) [PMID 25192599]; DHX9 (IntAct/BioGRID) [PMID 27460707, 29884807, 35271311, 35831314]; DICER1 (IntAct) [PMID 21858095]; DIDO1 (BioGRID) [PMID 35271311]; DLD (BioGRID) [PMID 25192599]; DNAJC10 (BioGRID) [PMID 25192599]; DNAJC7 (BioGRID) [PMID 26344197]; DNAJC8 (BioGRID) [PMID 35271311]; DROSHA (IntAct) [PMID 23232809]; DUX4 (IntAct/BioGRID) [PMID 26816005]; DUX4L9 (IntAct/BioGRID) [PMID 26816005]; DYNC1H1 (BioGRID) [PMID 22939629]; DYNLT1 (BioGRID) [PMID 28718761]; EBNA1BP2 (BioGRID) [PMID 29884807]; ECT2 (BioGRID) [PMID 31586073]; EEF1A1 (BioGRID) [PMID 22939629, 25192599]; EEF1G (BioGRID) [PMID 25192599]; EEF2 (BioGRID) [PMID 25192599]; EFTUD2 (BioGRID) [PMID 28515276, 29884807, 35271311]; EGFR (IntAct/BioGRID) [PMID 24780295]; EIF1B (IntAct) [PMID 17353931, 32814053]; EIF3F (BioGRID) [PMID 31527668]; EIF3K (BioGRID) [PMID 35271311]; EIF3M (BioGRID) [PMID 35271311].
FUS interacts with EIF4A1 (IntAct/BioGRID) [PMID 23681068, 25192599]; EIF4A3 (BioGRID) [PMID 29884807, 35271311]; EIF4H (BioGRID) [PMID 26344197]; EIF6 (IntAct/BioGRID) [PMID 17353931]; ELAVL1 (IntAct/BioGRID) [PMID 27460707, 29395067, 29884807, 35271311]; ELOC (BioGRID) [PMID 25192599]; EMC2 (IntAct/BioGRID) [PMID 26496610]; ENO1 (BioGRID) [PMID 25192599]; EP300 (IntAct/DIP/BioGRID) [PMID 18509338, 30110629, 33742100]; ERAL1 (BioGRID) [PMID 25192599]; ERP44 (BioGRID) [PMID 25192599]; ESR1 (IntAct/BioGRID) [PMID 21182205, 23403292, 33731348]; ESRP2 (BioGRID) [PMID 35831314]; ESRRA (IntAct/BioGRID) [PMID 21988832]; EWSR1 (IntAct/BioGRID) [PMID 21988832, 23975937, 24981860, 24999758, 29884807, 35831314]; EXOSC10 (IntAct/BioGRID) [PMID 27460707, 29884807]; EZH2 (BioGRID) [PMID 24457600]; F7 (BioGRID) [PMID 25192599]; FAM120A (BioGRID) [PMID 29884807]; FAM98A (IntAct/BioGRID) [PMID 25192599, 27460707]; FANCD2 (BioGRID) [PMID 31180492]; FANCM (BioGRID) [PMID 25192599]; FASN (BioGRID) [PMID 25192599]; FBP1 (BioGRID) [PMID 32041737]; FBXW11 (BioGRID) [PMID 25515538].
FUS interacts with FHIP2A (IntAct) [PMID 34882091]; FLI1 (BioGRID) [PMID 30962207]; FMR1 (IntAct) [PMID 27460707, 32525608]; FN1 (IntAct/BioGRID) [PMID 19738201]; FOLR1 (BioGRID) [PMID 34185411]; FOXO1 (BioGRID) [PMID 36964488]; FSBP (BioGRID) [PMID 25192599]; FUBP3 (BioGRID) [PMID 29395067]; FXR1 (IntAct) [PMID 27460707]; FZR1 (BioGRID) [PMID 33306668]; G3BP2 (IntAct) [PMID 27460707]; GABARAP (IntAct) [PMID 20562859]; GABARAPL1 (IntAct) [PMID 20562859]; GABARAPL2 (IntAct) [PMID 20562859]; GAPDH (BioGRID) [PMID 25192599]; GARIN1B (BioGRID) [PMID 25192599]; GATA4 (BioGRID) [PMID 35659652]; GEMIN2 (BioGRID) [PMID 35271311]; GEMIN4 (BioGRID) [PMID 29884807, 35271311]; GEMIN5 (BioGRID) [PMID 29884807, 35271311]; GEMIN6 (BioGRID) [PMID 29884807, 35271311]; GEMIN8 (BioGRID) [PMID 35271311]; GEN1 (BioGRID) [PMID 25192599]; GIMAP8 (BioGRID) [PMID 25192599]; GLDC (BioGRID) [PMID 34244482].
FUS interacts with GLUD1 (BioGRID) [PMID 25192599]; GNAS (BioGRID) [PMID 25192599]; GNL3 (BioGRID) [PMID 29884807]; GOLIM4 (BioGRID) [PMID 25192599]; GOT2 (BioGRID) [PMID 25192599]; GPATCH8 (BioGRID) [PMID 29884807]; GPI (BioGRID) [PMID 25192599]; GPR101 (BioGRID) [PMID 25192599]; GRB2 (IntAct/BioGRID) [PMID 19380743]; GRHL1 (IntAct) [PMID 35013237]; GRIN1 (IntAct/HPRD) [PMID 10862698, 32814053]; GRIN2D (HPRD) [PMID 10862698]; GSE1 (BioGRID) [PMID 22939629]; GSK3B (IntAct) [PMID 17353931, 32814053]; GSTP1 (BioGRID) [PMID 25192599]; H1-2 (BioGRID) [PMID 29884807]; H2BC10 (BioGRID) [PMID 34079125]; H2BC21 (BioGRID) [PMID 25192599]; H2BC4 (BioGRID) [PMID 34079125]; H2BC6 (BioGRID) [PMID 34079125]; H2BC7 (BioGRID) [PMID 34079125]; H2BC8 (BioGRID) [PMID 34079125]; H3-3A (BioGRID) [PMID 25192599]; H3-3B (BioGRID) [PMID 25192599]; H4C1 (IntAct/BioGRID) [PMID 25192599, 27460707, 30804502].
FUS interacts with H4C11 (IntAct/BioGRID) [PMID 25192599, 27460707, 30804502]; H4C12 (IntAct/BioGRID) [PMID 25192599, 27460707, 30804502]; H4C13 (IntAct/BioGRID) [PMID 25192599, 27460707, 30804502]; H4C14 (IntAct/BioGRID) [PMID 25192599, 27460707, 30804502]; H4C15 (IntAct/BioGRID) [PMID 25192599, 27460707, 30804502]; H4C16 (IntAct/BioGRID) [PMID 25192599, 27460707, 30804502]; H4C2 (IntAct/BioGRID) [PMID 25192599, 27460707, 30804502]; H4C3 (IntAct/BioGRID) [PMID 25192599, 27460707, 30804502]; H4C4 (IntAct/BioGRID) [PMID 25192599, 27460707, 30804502]; H4C5 (IntAct/BioGRID) [PMID 25192599, 27460707, 30804502]; H4C6 (IntAct/BioGRID) [PMID 25192599, 27460707, 30804502]; H4C8 (IntAct/BioGRID) [PMID 25192599, 27460707, 30804502]; H4C9 (IntAct/BioGRID) [PMID 25192599, 27460707, 30804502]; HARS2 (BioGRID) [PMID 25192599]; HDAC2 (IntAct/BioGRID) [PMID 26949739, 30737378]; HDAC6 (BioGRID) [PMID 26643866, 35676659]; HERC6 (BioGRID) [PMID 25192599]; HEXIM1 (BioGRID) [PMID 29845934, 29884807]; HIVEP3 (BioGRID) [PMID 25192599]; HK1 (BioGRID) [PMID 35831314]; HLA-B (IntAct) [PMID 17353931]; HNRNPA0 (BioGRID) [PMID 29884807, 35271311]; HNRNPA1 (IntAct/BioGRID) [PMID 25324306, 27460707, 29884807, 34079125, 35271311]; HNRNPA2B1 (IntAct/BioGRID) [PMID 27460707, 29884807, 35271311]; HNRNPA3 (IntAct/BioGRID) [PMID 22939629, 26344197, 27460707, 29884807, 35271311].
FUS interacts with HNRNPAB (BioGRID) [PMID 29884807, 35271311]; HNRNPC (IntAct/BioGRID) [PMID 27460707, 29884807, 35271311]; HNRNPCL1 (IntAct/BioGRID) [PMID 27460707, 29884807]; HNRNPD (BioGRID) [PMID 25192599, 26318153, 26344197, 29884807, 35271311]; HNRNPDL (BioGRID) [PMID 26344197, 29884807, 35271311, 35831314]; HNRNPF (BioGRID) [PMID 25192599, 29884807]; HNRNPH1 (IntAct/BioGRID) [PMID 25192599, 26760575, 27460707, 29884807, 35831314]; HNRNPH3 (BioGRID) [PMID 29884807]; HNRNPK (IntAct/BioGRID) [PMID 23681068, 25192599, 27460707, 29884807, 35271311]; HNRNPL (BioGRID) [PMID 25192599, 26344197, 29884807, 35271311]; HNRNPM (IntAct/BioGRID) [PMID 27460707, 29884807, 35271311, 35831314]; HNRNPR (IntAct/BioGRID) [PMID 27460707, 29884807, 35271311, 35831314]; HNRNPU (IntAct/BioGRID) [PMID 22863883, 25192599, 27460707, 29884807, 35271311, 35831314]; HNRNPUL1 (BioGRID) [PMID 29884807, 35271311, 35831314]; HNRNPUL2 (BioGRID) [PMID 29884807]; HP1BP3 (BioGRID) [PMID 29884807]; HPRT1 (BioGRID) [PMID 25192599]; HSF1 (BioGRID) [PMID 36339263]; HSP90AA1 (BioGRID) [PMID 25192599]; HSP90AB1 (BioGRID) [PMID 25192599]; HSP90B1 (BioGRID) [PMID 25192599]; HSPA1A (BioGRID) [PMID 29884807]; HSPA1B (BioGRID) [PMID 29884807]; HSPA5 (IntAct/BioGRID) [PMID 24189400, 25192599, 35831314]; HSPA7 (BioGRID) [PMID 29884807].
FUS interacts with HSPA8 (BioGRID) [PMID 25192599, 29884807]; HSPA9 (BioGRID) [PMID 25192599]; HSPB1 (BioGRID) [PMID 29884807]; HSPD1 (BioGRID) [PMID 25192599]; HVCN1 (IntAct/BioGRID) [PMID 30021884]; IGF2BP1 (BioGRID) [PMID 35271311]; IGF2BP3 (BioGRID) [PMID 29884807, 35031058, 35271311]; IL7R (BioGRID) [PMID 23151878]; ILF2 (IntAct/BioGRID) [PMID 27460707, 29884807, 35271311]; ILF3 (IntAct/BioGRID/HPRD) [PMID 11438536, 27460707, 29884807, 35271311, 35831314]; INTS12 (BioGRID) [PMID 29884807]; INTS4 (BioGRID) [PMID 29884807]; INTS6 (BioGRID) [PMID 29884807]; ISG15 (BioGRID) [PMID 34599178]; ITFG1 (BioGRID) [PMID 25437307]; ITGA4 (BioGRID) [PMID 22623428]; ITK (BioGRID) [PMID 25192599]; JMJD6 (IntAct) [PMID 24498420]; JUN (IntAct) [PMID 25609649]; KAT5 (IntAct/DIP) [PMID 18509338]; KCTD6 (IntAct/BioGRID) [PMID 28514442, 33961781]; KHDRBS1 (IntAct/BioGRID) [PMID 27460707, 29884807, 35271311]; KHDRBS3 (BioGRID) [PMID 21988832]; KIF14 (BioGRID) [PMID 31586073]; KIF20A (BioGRID) [PMID 31586073].
FUS interacts with KIF22 (IntAct/BioGRID) [PMID 26496610]; KIF23 (BioGRID) [PMID 31586073]; KLHL40 (BioGRID) [PMID 25192599]; KLHL5 (BioGRID) [PMID 25192599]; KPNA2 (BioGRID) [PMID 25192599, 29884807]; KPNB1 (BioGRID) [PMID 25192599]; KYAT3 (BioGRID) [PMID 29884807]; LARP1 (IntAct/BioGRID) [PMID 27460707, 29884807, 35271311]; LARP7 (BioGRID) [PMID 29845934, 29884807]; LARS1 (BioGRID) [PMID 22863883]; LDHA (BioGRID) [PMID 25192599]; LDHB (BioGRID) [PMID 25192599]; LEO1 (BioGRID) [PMID 35271311]; LGALS9 (BioGRID) [PMID 31995728]; LINC00470 (BioGRID) [PMID 29866190]; LMNA (BioGRID) [PMID 22412018, 25192599, 25948554]; LRRIQ4 (BioGRID) [PMID 25192599]; LRSAM1 (IntAct) [PMID 27615052]; LSM12 (BioGRID) [PMID 25192599]; LSM4 (BioGRID) [PMID 35271311]; LUZP4 (BioGRID) [PMID 25662211]; LYAR (IntAct) [PMID 17353931]; LYZ (BioGRID) [PMID 25192599]; MAGEB2 (IntAct) [PMID 17353931, 32814053]; MAP1LC3A (IntAct) [PMID 20562859].
FUS interacts with MAP1LC3B (IntAct) [PMID 20562859]; MAP3K3 (BioGRID) [PMID 25192599]; MAPK13 (IntAct) [PMID 19135240]; MAPT (IntAct/BioGRID) [PMID 26269332, 35063084]; MAT2A (BioGRID) [PMID 25192599]; MATR3 (IntAct/BioGRID) [PMID 26496610, 27460707, 27731383, 29884807, 35271311]; MAX (IntAct/BioGRID) [PMID 20195357]; MBD3 (BioGRID) [PMID 22939629]; MCM2 (BioGRID) [PMID 25963833]; MDC1 (IntAct/BioGRID) [PMID 29656893]; MDH1 (BioGRID) [PMID 21988832]; MDH2 (BioGRID) [PMID 25192599]; MDM2 (BioGRID) [PMID 31632968]; MEF2D (BioGRID) [PMID 26344197]; MEN1 (BioGRID) [PMID 35850772]; MEPCE (BioGRID) [PMID 29845934, 29884807]; METTL14 (IntAct/BioGRID) [PMID 29507755]; METTL3 (IntAct/BioGRID) [PMID 29507755]; MFAP1 (BioGRID) [PMID 35271311]; MFGE8 (BioGRID) [PMID 25192599]; MICALL2 (BioGRID) [PMID 36307841]; MIR1-1 (BioGRID) [PMID 28431233]; MIR1-2 (BioGRID) [PMID 28431233]; MIR106A (BioGRID) [PMID 28431233]; MIR106B (BioGRID) [PMID 28431233].
FUS interacts with MIR107 (BioGRID) [PMID 28431233]; MIR10B (BioGRID) [PMID 28431233]; MIR122 (BioGRID) [PMID 28431233]; MIR128-1 (BioGRID) [PMID 28431233]; MIR128-2 (BioGRID) [PMID 28431233]; MIR138-1 (BioGRID) [PMID 28431233]; MIR138-2 (BioGRID) [PMID 28431233]; MIR140 (BioGRID) [PMID 28431233]; MIR141 (BioGRID) [PMID 28431233]; MIR143 (BioGRID) [PMID 28431233]; MIR145 (BioGRID) [PMID 28431233]; MIR155 (BioGRID) [PMID 28431233]; MIR15A (BioGRID) [PMID 28431233]; MIR15B (BioGRID) [PMID 28431233]; MIR16-1 (BioGRID) [PMID 28431233]; MIR16-2 (BioGRID) [PMID 28431233]; MIR17 (BioGRID) [PMID 28431233]; MIR18A (BioGRID) [PMID 28431233]; MIR18B (BioGRID) [PMID 28431233]; MIR199A1 (BioGRID) [PMID 28431233]; MIR199A2 (BioGRID) [PMID 28431233]; MIR19A (BioGRID) [PMID 28431233]; MIR19B1 (BioGRID) [PMID 28431233]; MIR19B2 (BioGRID) [PMID 28431233]; MIR200A (BioGRID) [PMID 28431233].
FUS interacts with MIR200B (BioGRID) [PMID 28431233]; MIR200C (BioGRID) [PMID 28431233]; MIR205 (BioGRID) [PMID 28431233]; MIR206 (BioGRID) [PMID 28431233]; MIR20A (BioGRID) [PMID 28431233]; MIR20B (BioGRID) [PMID 28431233]; MIR21 (BioGRID) [PMID 28431233]; MIR214 (BioGRID) [PMID 28431233]; MIR221 (BioGRID) [PMID 28431233]; MIR222 (BioGRID) [PMID 28431233]; MIR25 (BioGRID) [PMID 28431233]; MIR29A (BioGRID) [PMID 28431233]; MIR29B1 (BioGRID) [PMID 28431233]; MIR29B2 (BioGRID) [PMID 28431233]; MIR29C (BioGRID) [PMID 28431233]; MIR31 (BioGRID) [PMID 28431233]; MIR34A (BioGRID) [PMID 28431233]; MIR34B (BioGRID) [PMID 28431233]; MIR34C (BioGRID) [PMID 28431233]; MIR363 (BioGRID) [PMID 28431233]; MIR429 (BioGRID) [PMID 28431233]; MIR451A (BioGRID) [PMID 28431233]; MIR7-2 (BioGRID) [PMID 28431233]; MIR7-3 (BioGRID) [PMID 28431233]; MIR9-1 (BioGRID) [PMID 28431233].
FUS interacts with MIR9-2 (BioGRID) [PMID 28431233]; MIR9-3 (BioGRID) [PMID 28431233]; MIR92A1 (BioGRID) [PMID 28431233]; MIR92A2 (BioGRID) [PMID 28431233]; MIR93 (BioGRID) [PMID 28431233]; MIR98 (BioGRID) [PMID 28431233]; MIRLET7A1 (BioGRID) [PMID 28431233]; MIRLET7A2 (BioGRID) [PMID 28431233]; MIRLET7A3 (BioGRID) [PMID 28431233]; MIRLET7B (BioGRID) [PMID 28431233]; MIRLET7C (BioGRID) [PMID 28431233]; MIRLET7D (BioGRID) [PMID 28431233]; MIRLET7E (BioGRID) [PMID 28431233]; MIRLET7F1 (BioGRID) [PMID 28431233]; MIRLET7F2 (BioGRID) [PMID 28431233]; MIRLET7G (BioGRID) [PMID 28431233]; MIRLET7I (BioGRID) [PMID 28431233]; MKI67 (IntAct/BioGRID) [PMID 26949251]; MKRN2 (BioGRID) [PMID 32460013]; MOB1B (BioGRID) [PMID 37536630]; MOB4 (BioGRID) [PMID 37536630]; MOV10 (IntAct/BioGRID) [PMID 27460707, 29884807]; MRPS18B (BioGRID) [PMID 22939629]; MRPS22 (IntAct) [PMID 27460707]; MRPS27 (IntAct) [PMID 27460707].